# apoptosis: increased (amiodarone)

Organism: Saccharomyces cerevisiae S288C
Source: Saccharomyces Genome Database phenotype annotations

Genes whose perturbation gives this phenotype (1):
- UPC2 (Upc2p): gain of function, classical genetics, increased sensitivity to amiodarone-induced regulated cell death; survival decreased from 5% in wt c PMID:32564734

Parent terms: is a apoptosis: increased
